USF2 (upstream transcription factor 2, c-fos interacting)
Homo sapiens, ChEA3 tissue library, prostate

Content: genes co-expressed with the factor in samples of this tissue

Co-expressed genes (300):
ANAPC2, GTPBP6, FAAP100, BTBD2, SPPL2B, SCAF1, FKBP8, RHOT2, RAB11B, FLOT2, LMF2, PCED1A, RING1, CSK, INTS1, ULK3, CDK9, PLD3, SLC25A6, RABL6, IRF2BP1, RFX1, SF3A2, SBF1, SPHK2,
AGAP3, AKT1S1, FBXW5, TAB1, CALM3, U2AF2, PTPN6, SIX5, USP20, TP53I13, MAP2K2, TMEM259, STK11, SMARCB1, DGCR2, MIGA2, SLC2A4RG, DPP7, PLEKHH3, SREBF2, TMEM129, BRAT1, SH2B1, RAB40C, STARD3,
AKT1, PATZ1, CDIPT, PRKCSH, EHMT2, UBXN6, FPGS, GNA11, SUPT5H, ZBTB22, CSNK1G2, PTPA, NOXA1, BAG6, SDR39U1, ARHGDIA, HNRNPA0, HMG20B, SIRT6, BORCS6, PPIL2, ZNF358, POLRMT, C12orf57, CENPT,
SELENOO, MTA1, NELFB, ZER1, ZNF282, GRHPR, NAGLU, CACTIN, MBD3, TAOK2, ROGDI, QTRT1, PCGF2, ARHGAP33, RBM42, DVL2, FZR1, ATP13A1, RUSF1, STRN4, GPS1, ZNF784, COQ8B, RPL18, TRAF7,
CSNK1D, PAK4, BSG, RPS28, SARS2, LZTR1, TBC1D10B, AJM1, CTBP1, CXXC1, HDAC10, DGCR8, E4F1, RFNG, TRIR, RNF31, SCRN2, EDC4, LSR, GNB2, TADA3, ZGPAT, MLLT1, INAFM1, ZNF787,
WBP1, ZNF768, TBC1D9B, CEP170B, TAF6, RXRB, CC2D1A, MEPCE, KAT2A, MAP3K10, FIZ1, TEPSIN, SH3GL1, CAMSAP3, REXO1, PCNX3, PFKL, FASTK, CCAR2, PKN1, GRK2, SLC4A2, GMIP, PRR14, THOP1,
MLF2, ZMIZ2, TBC1D17, SLC38A10, LENG9, NOP53, ABHD17A, PACS2, GIT1, AKT2, PHPT1, XAB2, NDOR1, CIC, PIGQ, LRP5, OGFR, MAN2B1, GPSM1, PIN1, PPP1R37, CRTC1, SLC66A2, TRIM26, CASKIN2,
CAMTA2, UCK1, NLRX1, LIME1, NR1H2, PPP5C, RNF167, PTMS, NUBP2, PRRC2A, MAP1S, CHMP1A, WDR81, TECR, ARSA, DUS1L, CTB-50L17.10, PAGR1, TMEM94, BCAT2, RBM10, PIK3R2, R3HDM4, GMEB2, PLXNB2,
DNAJC5, CHERP, SSNA1, HIRA, MTSS2, ZC3H4, TMUB1, RIC8A, CORO1B, UPF1, PRKACA, ARRDC1, SLC25A1, UNC45A, TBCD, USP19, ARVCF, NUCB1, CIRBP, TSC2, TRIM28, DAPK3, GAS2L1, SETD1A, JAG2,
PTOV1, HNRNPL, EMD, CNTROB, CTSZ, MYO1C, WIZ, PPP6R2, TELO2, SAMD1, SSH3, INTS15, MED25, EXOC3, TBC1D13, POLDIP3, WAS, NELFA, ABCA2, LEMD2, MAP2K7, DYNC2I2, NMRAL1, SIGIRR, LSS,
SRRT, NR2F6, ORMDL3, ZNF598, GPR137, TPRN, RANBP3, PMPCA, PTBP1, BCKDHA, RNF44, ZNF76, ZNF865, UCKL1, ABHD8, RAPGEF1, ERF, RPS15, DVL3, TLE5, MPND, SGTA, RACK1, NAT14, RNF40,
GGT7, ZNF512B, MAZ, DGCR6L, NSMF, MCRIP1, DDX39B, NDST1, NECAB3, ARHGAP45, SSBP4, RXRA, FAM89B, TRABD, FAM234A, REPIN1, FAM53B, INPP5E, PIP5K1C, POLR2E, MAEA, PELP1, GTF3C5, TAF1C, KPTN
